Organism: Danio rerio
Source: Alliance of Genome Resources disease annotations
Evidence codes: IEA electronic annotation

Associated genes (7):
- mhc2dcb (major histocompatibility complex class II DCB gene): implicated via orthology, IEA based on HLA-DQB1 (Hsa); IEA based on HLA-DRB1 (Hsa)
- timd4 (T cell immunoglobulin and mucin domain containing 4): marker via orthology, IEA based on TIMD4 (Hsa)
- mhc2d8.45b1 (major histocompatibility complex class II d8.45b1): implicated via orthology, IEA based on HLA-DRB1 (Hsa); IEA based on HLA-DQB1 (Hsa)
- mhc2dab (major histocompatibility complex class II DAB gene): implicated via orthology, IEA based on HLA-DRB1 (Hsa); IEA based on HLA-DQB1 (Hsa)
- mhc2dbb (major histocompatibility complex class II DBB gene): implicated via orthology, IEA based on HLA-DRB1 (Hsa); IEA based on HLA-DQB1 (Hsa)
- mhc2dgb (major histocompatibility complex class II DGB gene): implicated via orthology, IEA based on HLA-DQB1 (Hsa); IEA based on HLA-DRB1 (Hsa)
- tlr2 (toll-like receptor 2): marker via orthology, IEA based on TLR2 (Hsa)

Disease: alveolar echinococcosis
An echinococcosis that is caused by the larvae of Echinococcus multilocularis affecting the liver as a slow growing, destructive tumor, with abdominal pain, biliary obstruction, and occasionally metastatic lesions into the lungs and brain.
Identifier: DOID:12148
Synonyms: alveolococcosis; multilocular hydatid; small fox tapeworm
Parent terms: is a echinococcosis; is a liver disease; is a lung disease; is a Hepatic Echinococcosis; is a brain disease
